Rahnella aquatilis CIP 78.65 = ATCC 33071: curated Gene Ontology annotations
Source: UniProt-GOA
Evidence codes: EXP inferred from experiment

levansucrase activity (molecular function, GO:0050053)
- lsrA (Levansucrase): enables, EXP PMID:9928133
